Organism: Mus musculus
Source: Rat Genome Database disease ontology annotations
Evidence codes: IGI genetic interaction; IMP mutant phenotype; ISO sequence orthology

Genes annotated directly (33):
- Fbn1 (fibrillin 1): ISO from ClinVar PMID:11875032
- Actn2 (actinin alpha 2): ISO from ClinVar PMID:28492532
- Nkx2-5 (NK2 homeobox 5): ISO from ClinVar PMID:28492532
- Ago2 (argonaute RISC catalytic subunit 2): ISO from ClinVar PMID:25741868
- Gabra1 (gamma-aminobutyric acid type A receptor subunit alpha 1): ISO from ClinVar PMID:28492532
- Kcnq1 (potassium voltage-gated channel, subfamily Q, member 1): ISO from ClinVar PMID:10090529
- Mgp (matrix Gla protein): ISO from CTD PMID:19350115
- Nog (noggin): ISO from ClinVar PMID:16532400
- Acvr1 (activin A receptor, type 1): IMP PMID:22536403
- Ctnnb1 (catenin beta 1): ISO from ClinVar PMID:25741868
- Traf7 (TNF receptor-associated factor 7): ISO from ClinVar PMID:25741868
- Plaa (phospholipase A2, activating protein): ISO from ClinVar PMID:16199547
- Crebbp (CREB binding protein): ISO from ClinVar PMID:25741868
- Smad3 (SMAD family member 3): ISO from ClinVar PMID:22167769
- Setd5 (SET domain containing 5): ISO from ClinVar PMID:25741868
- Robo4 (roundabout guidance receptor 4): ISO from ClinVar PMID:25741868; ISO from CTD PMID:30455415
- Dsp (desmoplakin): ISO from ClinVar PMID:25741868
- Mefv (Mediterranean fever): ISO from ClinVar PMID:10090880
- Wbp11 (WW domain binding protein 11): ISO from ClinVar PMID:25741868
- Tgfb3 (transforming growth factor, beta 3): ISO from ClinVar PMID:28492532
- Smad6 (SMAD family member 6): ISO from ClinVar; ISO from CTD PMID:30455415
- Gata5 (GATA binding protein 5): IMP PMID:22536403; ISO PMID:24638895 | exacerbates, IMP PMID:21633169
- Ndufaf8 (NADH:ubiquinone oxidoreductase complex assembly factor 8): ISO from ClinVar PMID:25741868
- Bckdk (branched chain ketoacid dehydrogenase kinase): ISO from ClinVar PMID:25741868
- Robo2 (roundabout guidance receptor 2): IGI PMID:25691540
- Tcp1 (t-complex protein 1): ISO from ClinVar PMID:25741868
- Pdcd10 (programmed cell death 10): ISO from ClinVar PMID:15543491
- mt-Atp6 (ATP synthase 6, mitochondrial): ISO from ClinVar PMID:18495510
- Vwf (Von Willebrand factor): ISO from ClinVar PMID:16985174
- Tgfbr1 (transforming growth factor, beta receptor I): ISO from ClinVar PMID:25741868
- Notch1 (notch 1): ISO from ClinVar PMID:15472075; ISO from CTD PMID:30455415
- Pex6 (peroxisomal biogenesis factor 6): ISO from ClinVar PMID:19877282
- Slc2a10 (solute carrier family 2 (facilitated glucose transporter), member 10): ISO from ClinVar PMID:18774132

Genes annotated directly: ISO from ClinVar (9):
- Kmt5b (lysine methyltransferase 5B)
- Celsr1 (cadherin, EGF LAG seven-pass G-type receptor 1)
- Puf60 (poly-U binding splicing factor 60)
- mt-Atp8 (ATP synthase 8, mitochondrial)
- Dsg1a (desmoglein 1 alpha)
- Unc13a (unc-13 homolog A)
- Lins1 (lines homolog 1)
- Adamts19 (ADAM metallopeptidase with thrombospondin type 1 motif 19)
- Flna (filamin, alpha)

Further genes annotated to more specific terms (16):
- Mmp2 (matrix metallopeptidase 2)
- Bmp4 (bone morphogenetic protein 4)
- Eln (elastin)
- Tbx5 (T-box 5)
- Slc17a5 (solute carrier family 17 (anion/sugar transporter), member 5)
- Il6 (interleukin 6)
- Trio (triple functional domain (PTPRF interacting))
- Tbx20 (T-box 20)
- Idua (iduronidase, alpha-L)
- Col9a1 (collagen, type IX, alpha 1)
- Ttn (titin)
- Dmd (dystrophin, muscular dystrophy)
- Enpp1 (ectonucleotide pyrophosphatase/phosphodiesterase 1)
- Fto (FTO alpha-ketoglutarate dependent dioxygenase)
- Col4a1 (collagen, type IV, alpha 1)
- Lmna (lamin A)

Disease: bicuspid aortic valve disease
An aortic valve disease that is characterized by the presence of abnormal two-leaflet aortic valve in at least 2 first-degree relatives.
Identifier: DOID:0080332
Synonyms: BAV; bicuspid aortic valve; familial bicuspid aortic valve
Parent terms: is a aortic valve disease
Child terms with annotated genes: aortic valve disease 1 (5); aortic valve disease 2 (15); aortic valve disease 3 (1)
